Organism: Bos taurus
Source: Gene Ontology annotations
Aspect: biological process
Evidence codes: IEA electronic annotation

Genes annotated directly (1):
- EDNRB (endothelin receptor type B): involved in, IEA

GO term: renin secretion into blood stream
The regulated release of renin into the blood stream by juxtoglomerular cells.
Identifier: GO:0002001
Synonyms: renin release into blood stream
Parent terms: is a protein secretion; is a signal release; part of renal response to blood flow involved in circulatory renin-angiotensin regulation of systemic arterial blood pressure
